Organism: Homo sapiens
Source: miEAA, TransmiR Transcription factors precursor

microRNAs (1):
hsa-mir-4485

microRNA set: HOXB4
